# TG(20:1(11Z)/18:3(9Z,12Z,15Z)/22:5(7Z,10Z,13Z,16Z,19Z))

Organism: Homo sapiens
Source: Harmonizome dataset HMDB Metabolites of Enzymes
Set type: metabolite
Association: protein-metabolite associations by manual literature curation
Measurement: association by literature curation

Genes (34):
PNPLA4, LIPC, APOA1, CPT1A, MOGAT3, CES1, PNPLA3, CPT1B, PNLIP, APOB, CPT2, LIPF, MGLL, MOGAT1, APOA5, APOC3, P4HB, MTTP, LPL, PLB1, CD36, PNLIPRP2, LIPE, DGAT1, CEL,
MOGAT2, LIPG, DGAT2, APOA4, APOE, LIPA, PNLIPRP1, CETP, SLC27A1

Link: http://www.hmdb.ca/metabolites/HMDB50753
